Gene list: Acromesomelic dysplasia
Species: Homo sapiens
Database: Enrichr library Jensen DISEASES
Set type: genes associated with a disease
Resource: http://diseases.jensenlab.org/

Genes (9):
- BMPR1B (bone morphogenetic protein receptor type 1B)
- GCA (grancalcin)
- GDF5 (growth differentiation factor 5)
- GHR (growth hormone receptor)
- GUCA2A (guanylate cyclase activator 2A)
- NPPC (natriuretic peptide C)
- NPR1 (natriuretic peptide receptor 1)
- NPTXR (neuronal pentraxin receptor)
- STOML2 (stomatin like 2)
